microRNA set: negative regulation of helicase activity (GO:0051097)
Species: Mus musculus
Database: miEAA, GO Annotations indirect mature

microRNAs (12):
- mmu-miR-195a-5p
- mmu-miR-138-5p
- mmu-miR-204-5p
- mmu-miR-34a-5p
- mmu-miR-29b-3p
- mmu-miR-146b-5p
- mmu-miR-200a-3p
- mmu-miR-22-3p
- mmu-miR-217-5p
- mmu-miR-9-5p
- mmu-miR-199a-5p
- mmu-miR-7b-5p
